Disease: immunodeficiency 62
Species: Homo sapiens
Database: Rat Genome Database disease ontology annotations
Description: A B cell deficiency characterized by onset late in the first decade of life of recurrent upper and lower respiratory infections, impaired antibody response to vaccination, low levels of circulating memory B cells, and almost undetectable antibodies that has material basis in homozygous or compound heterozygous mutation in the ARHGEF1 gene on chromosome 19q13.2.
Identifier: DOID:0111991
Synonyms: ARHGEF1-RELATED CONDITION; IMD62
Parent terms: is a autosomal recessive disease; is a B cell deficiency
Evidence codes: IAGP association of genotype and phenotype

Genes annotated directly (2):
- ARHGEF1 (Rho guanine nucleotide exchange factor 1): IAGP from ClinVar; IAGP from OMIM; IAGP from ClinVar PMID:25741868; 1 more
- FANCI (FA complementation group I): IAGP from ClinVar PMID:25741868
